GO term: retina development in camera-type eye
Species: Rattus norvegicus
Database: Gene Ontology annotations
Description: The process whose specific outcome is the progression of the retina over time, from its formation to the mature structure. The retina is the innermost layer or coating at the back of the eyeball, which is sensitive to light and in which the optic nerve terminates.
Identifier: GO:0060041
Synonyms: retina development in camera-style eye
Parent terms: is a animal gross anatomical part developmental process; part of camera-type eye development
Child terms with annotated genes: retinal pigment epithelium development (13); neural retina development (97); retina morphogenesis in camera-type eye (87); retina vasculature development in camera-type eye (31)
Aspect: biological process
Evidence codes: IBA biological aspect of ancestor; IDA direct assay; IEA electronic annotation; IEP expression pattern; ISO sequence orthology; ISS sequence or structural similarity

Genes annotated directly (44):
- Actb (actin, beta): involved in, IEP PMID:22916200
- Bmp4 (bone morphogenetic protein 4): involved in, IEP PMID:17069773
- Bmpr2 (bone morphogenetic protein receptor type 2): involved in, IEP PMID:10482474
- Calb1 (calbindin 1): involved in, IEA; ISO
- Cfh (complement factor H): acts upstream of or within, ISO | acts upstream of or within positive effect, ISO
- Chd7 (chromodomain helicase DNA binding protein 7): involved in, IEA; ISO
- Dcx (doublecortin): involved in, IEA
- Dll1 (delta like canonical Notch ligand 1): involved in, ISS; ISO
- Drd4 (dopamine receptor D4): involved in, IEP PMID:18778704
- Dtnbp1 (dystrobrevin binding protein 1): involved in, IEP PMID:23954924
- Gdnf (glial cell derived neurotrophic factor): involved in, IEP PMID:16650834
- Hpca (hippocalcin): involved in, IEP PMID:7789406
- Il4 (interleukin 4): involved in, IEP PMID:23070471
- Impdh1 (inosine monophosphate dehydrogenase 1): involved in, IEP PMID:18295529
- Impdh2 (inosine monophosphate dehydrogenase 2): involved in, IEP PMID:18295529
- Lhx1 (LIM homeobox 1): involved in, IEA; ISO
- Lif (LIF, interleukin 6 family cytokine): involved in, IDA PMID:16643897
- Max (MYC associated transcriptional regulator X): involved in, IEP PMID:14603520
- Musk (muscle associated receptor tyrosine kinase): involved in, IEP PMID:16899069
- Neurod4 (neuronal differentiation 4): involved in, IEP PMID:15345241
- Nos3 (nitric oxide synthase 3): involved in, IEP PMID:16639026
- Nphp1 (nephrocystin 1): involved in, ISO
- Nr4a2 (nuclear receptor subfamily 4, group A, member 2): involved in, IEP PMID:22714110
- Opa1 (OPA1, mitochondrial dynamin like GTPase): involved in, IEP PMID:15505078
- Pax4 (paired box 4): involved in, IEP PMID:19012751; IBA
- Pax6 (paired box 6): acts upstream of or within, ISO | involved in, IEP PMID:19012751; IBA; IEA
- Ptn (pleiotrophin): involved in, IEP PMID:16914133; IEP PMID:8453763
- Rd3 (RD3 regulator of GUCY2D): acts upstream of or within, ISO | involved in, IBA; ISO
- Ret (ret proto-oncogene): involved in, IEP PMID:16650834
- Rnpep (arginyl aminopeptidase): involved in, IEP PMID:15500823
- Rorb (RAR-related orphan receptor B): involved in, ISS; ISO
- Rp1l1 (RP1 like 1): involved in, IBA
- Rrm1 (ribonucleotide reductase catalytic subunit M1): involved in, IEP PMID:2647502
- Serpinf1 (serpin family F member 1): involved in, IEP PMID:21738387
- Slc1a1 (solute carrier family 1 member 1): involved in, ISO
- Sox8 (SRY-box transcription factor 8): acts upstream of or within, ISO | involved in, ISS
- Sox9 (SRY-box transcription factor 9): acts upstream of or within, ISO | involved in, ISS
- Tent2 (terminal nucleotidyltransferase 2): involved in, IEP PMID:23700402
- Tgif1 (TGFB-induced factor homeobox 1): acts upstream of or within, ISO | involved in, IEA
- Tgif2 (TGFB-induced factor homeobox 2): acts upstream of or within, ISO | involved in, IEA
- Tgif2lx2 (TGFB-induced factor homeobox 2-like, X-linked 2): involved in, IEA
- Ush2a (usherin): involved in, IEP PMID:12160733
- Xrn2 (5'-3' exoribonuclease 2): involved in, IEP PMID:23700402
- Zfp513 (zinc finger protein 513): involved in, ISS; IEA; ISO

Genes annotated directly: acts upstream of or within, ISO (74):
Slc4a5, Bax, Large1, Mir183, Pou4f2, Nectin1, Rarb, Clcn2, Gnat1, Cacna1f, Bmpr1b, Ndp, Myh10, Grm6, Cln8, Lamb2, Mir182, Lamc3, Ahi1, Rpgrip1, Rbp4, Uchl3, Mfrp, Scaper, Ntrk2,
Naglu, Alms1, Rho, Slc38a8, Lama1, Nfib, Vax2, Ikzf1, Rarg, Nphp4, Hps1, Prph2, Mir96, Mertk, Cfd, Cep290, Jmjd6, Bbs1, Capsl, Mfsd8, Dram2, Elp6, Tulp1, Nfia, Rpl24,
Grn, Rom1, Apc, Ski, Lhx2, Nfix, Rpe65, Lpcat1, Bbs10, Arsg, Tub, Ache, Nr2e1, Nr2e3, Tbc1d32, Gnb1, Crx, Pdgfb, Crb1, Ttll5, Pfdn5, C3, Opn4, Agtpbp1

Genes annotated directly: acts upstream of or within, ISO | involved in, IBA (5):
- Cnga3 (cyclic nucleotide gated channel subunit alpha 3)
- Pde6a (phosphodiesterase 6A)
- Pde6b (phosphodiesterase 6B)
- Rp1 (RP1, axonemal microtubule associated)
- Saxo6 (stabilizer of axonemal microtubules 6)

Further genes annotated to more specific terms (110):
Actl6a, Acvr2b, Acvrl1, Arhgef15, Arl6, Atoh7, Atp2b1, Atp2b2, Atp2b3, Atp2b4, Atp8a2, Bbs4, Bhlhe22, Bhlhe23, Bsg, Cabp4, Casp2, Casz1, Ccdc66, Cdon, Cgnl1, Cldn19, Cldn3, Clic4, Col4a1,
Crb2, Cyp1b1, Dio3, Dscam, Fat3, Fjx1, Fos, Foxn4, Fzd4, Gnat2, Gpm6a, Grk1, Hcn1, Hif1a, Hipk1, Hipk2, Ihh, Impg2, Irx5, Irx6, Lrp5, Lrp6, Man2a1, Med1, Megf11,
Mfsd2a, Mir124-1, Mir124-2, Mir124-3, Mir145, Mir218-1, Mir218-2, Mir23a, Mir23b, Mir24-1, Mir24-2, Mir27a, Mir27b, Nectin3, Neurod1, Nrl, Nrp1, Optn, Pax2, Pde6c, Pdgfra, Pdgfrb, Per1, Per2, Prcd,
Prdm1, Prom1, Prox1, Prox2, Psen1, Ptf1a, Ptprm, Rab11fip4, Rdh13, Rhoj, Rpgr, Rs1, Samd11, Samd7, Sdk2, Slc17a6, Slc17a7, Slc17a8, Slc4a7, Smarca4, Smarcd3, Sox2, Tfap2a, Tfap2b, Tgfb1,
Tgfb2, Thy1, Tmem135, Trpm1, Tspan12, Ttc8, Vstm4, Vsx1, Vsx2, Zhx2
